Organism: Homo sapiens
Source: Alliance of Genome Resources disease annotations
Evidence codes: IAGP association of genotype and phenotype

Associated genes (1):
- NR4A3 (nuclear receptor subfamily 4 group A member 3): implicated, IAGP

Disease: extraskeletal myxoid chondrosarcoma
A chondrosarcoma that is located in exclusively soft tissue and that is characterized by the presence of chondroblast-like cells in a myxoid stroma and a multinodular growth pattern.
Identifier: DOID:4549
Synonyms: EMC; extraosseous chondrosarcoma; myxoid extraosseous chondrosarcoma; TAF15-RELATED CONDITION
Parent terms: is a chondrosarcoma
